MIR3118-1 (Homo sapiens): relations recorded in curated interaction databases

MIR3118-1 interacts with AGO2 (BioGRID) [PMID 32155348].